Gene list: Abnormal Manchette Assembly MP:0031374
Species: Mus musculus
Database: Enrichr library MGI Mammalian Phenotype Level 4 2024
Set type: genes associated with a phenotype
Resource: http://www.informatics.jax.org/

Genes (9):
- Agbl5 (ATP/GTP binding protein-like 5)
- Cep78 (centrosomal protein 78)
- Cfap119 (cilia and flagella associated protein 119)
- Cfap65 (cilia and flagella associated protein 65)
- Ggnbp2 (gametogenetin binding protein 2)
- Pfn4 (profilin family, member 4)
- Spag17 (sperm associated antigen 17)
- Spag4 (sperm associated antigen 4)
- Spast (spastin)
